Organism: Mus musculus
Source: Alliance of Genome Resources curated wild-type expression
Aspect: anatomical structure

Genes expressed here (8):
- Cntn2 (contactin 2): (TS20, immunohistochemistry) PMID:8089271
- Ephb3 (Eph receptor B3): (TS24, RNA in situ) PMID:7478528
- Esrra (estrogen related receptor, alpha): (TS23, RNA in situ) PMID:9256346; (TS21, RNA in situ) PMID:9256346
- Kirrel2 (kirre like nephrin family adhesion molecule 2): (TS20, immunohistochemistry) PMID:15927725
- Naa25 (N(alpha)-acetyltransferase 25, NatB auxiliary subunit): (TS20, immunohistochemistry) PMID:22101279
- Pomt1 (protein-O-mannosyltransferase 1): (TS20, RNA in situ) PMID:17456771
- Tmsb10 (thymosin beta 10): (TS20, RNA in situ) PMID:8925915
- Tubb3 (tubulin, beta 3 class III): (TS20, immunohistochemistry) PMID:22101279

Structure: medulla oblongata mantle layer
Identifier: EMAPA:32848
Parent terms: part of medulla oblongata lateral wall
